GO0030318 melanocyte differentiation
Homo sapiens, miEAA, miRWalk GO mature

microRNAs (70):
hsa-let-7a-5p, hsa-let-7b-5p, hsa-let-7c-5p, hsa-let-7e-5p, hsa-miR-1-3p, hsa-miR-101-3p, hsa-miR-103a-3p, hsa-miR-1180-3p, hsa-miR-124-3p, hsa-miR-125b-5p, hsa-miR-1301-3p, hsa-miR-130b-3p, hsa-miR-136-5p, hsa-miR-137-3p, hsa-miR-143-3p, hsa-miR-146b-5p, hsa-miR-148a-3p, hsa-miR-148b-3p, hsa-miR-153-3p, hsa-miR-155-5p, hsa-miR-15a-5p, hsa-miR-15b-5p, hsa-miR-16-5p, hsa-miR-17-5p, hsa-miR-181a-5p,
hsa-miR-181b-5p, hsa-miR-181c-5p, hsa-miR-181d-5p, hsa-miR-182-5p, hsa-miR-186-5p, hsa-miR-192-5p, hsa-miR-195-5p, hsa-miR-196b-5p, hsa-miR-19b-3p, hsa-miR-200b-3p, hsa-miR-200c-3p, hsa-miR-204-5p, hsa-miR-20a-5p, hsa-miR-21-5p, hsa-miR-215-5p, hsa-miR-221-3p, hsa-miR-222-3p, hsa-miR-223-3p, hsa-miR-24-2-5p, hsa-miR-26b-5p, hsa-miR-296-5p, hsa-miR-29a-3p, hsa-miR-29b-3p, hsa-miR-29c-3p, hsa-miR-30a-5p,
hsa-miR-30b-5p, hsa-miR-3176, hsa-miR-335-5p, hsa-miR-34a-5p, hsa-miR-34b-3p, hsa-miR-34b-5p, hsa-miR-34c-5p, hsa-miR-365a-3p, hsa-miR-375-3p, hsa-miR-429, hsa-miR-449a, hsa-miR-451a, hsa-miR-484, hsa-miR-630, hsa-miR-7-5p, hsa-miR-92a-3p, hsa-miR-92b-3p, hsa-miR-93-5p, hsa-miR-96-5p, hsa-miR-98-5p
